Organism: Xenopus tropicalis
Source: Gene Ontology annotations
Aspect: molecular function
Evidence codes: IEA electronic annotation

Genes annotated directly (1):
- bdh2 (3-hydroxybutyrate dehydrogenase 2): enables, IEA

GO term: 4-oxoproline reductase activity
Catalysis of the reaction: 4-hydroxy-L-proline + NAD+ = 4-oxoproline + NADH + H+.
Identifier: GO:0016617
Synonyms: hydroxy-L-proline oxidase activity
Parent terms: is a oxidoreductase activity, acting on the CH-OH group of donors, NAD or NADP as acceptor
